Congenital Muscular Dystrophy, Davignon-Chauveau Type
Rattus norvegicus, Rat Genome Database disease ontology annotations

Identifier: DOID:9006286
Synonyms: CONGENITAL MUSCULAR DYSTROPHY-RESPIRATORY FAILURE-SKIN ABNORMALITIES-JOINT HYPERLAXITY SYNDROME; Davignon-Chauveau type of congenital muscular dystrophy; MDCDC
Parent terms: is a congenital muscular dystrophy; is a limb-girdle muscular dystrophy
Evidence codes: ISO sequence orthology

Genes annotated directly (1):
- Trip4 (thyroid hormone receptor interactor 4): ISO from OMIM; ISO from ClinVar PMID:16199547
